Organism: Homo sapiens
Source: Enrichr library DisGeNET
Set type: genes associated with a disease
Resource: https://www.disgenet.org

Genes (10):
- GRAMD4 (GRAM domain containing 4)
- CERK (ceramide kinase)
- SCZD10 (schizophrenia disorder 10 (periodic catatonia))
- CHRNA7 (cholinergic receptor nicotinic alpha 7 subunit)
- DLL4 (delta like canonical Notch ligand 4)
- PANX2 (pannexin 2)
- NAGPA (N-acetylglucosamine-1-phosphodiester alpha-N-acetylglucosaminidase)
- SLC30A4 (solute carrier family 30 member 4)
- MLC1 (modulator of VRAC current 1)
- PRODH (proline dehydrogenase 1)

Set: SCHIZOPHRENIA 10
